megalocornea
Xenopus tropicalis, Alliance of Genome Resources disease annotations

A corneal disease that is characterized by a bilaterally enlarged corneal diameter without an increase in intraocular pressure and that has material basis in mutation in the CHRDL1 gene.

Identifier: DOID:0060305
Synonyms: anterior megalophthalmos; congenital anterior megalophthalmia; MGC1; MGCN
Parent terms: is a X-linked recessive disease; is a corneal disease; is a Hereditary Eye Diseases
Evidence codes: IEA electronic annotation

Associated genes (1):
- chrdl1 (chordin-like 1): implicated via orthology, IEA based on CHRDL1 (Hsa)
